GTEx Pancreas 20-29 vs 40-49
Homo sapiens, Enrichr library GTEx Aging Signatures 2021

Set type: genes differentially expressed between older and younger samples
Resource: https://gtexportal.org/

Up-regulated or higher (250):
ZMAT4, PRELP, SHISA3, RDM1P5, C10orf62, IL7R, FAM41C, LINC02388, INTS4P1, SPATA18, CTSW, SBSN, SOWAHD, ST8SIA6, CDH17, GABRA4, MUC17, WFIKKN1, MYBPC1, SIX1, MIR34AHG, CIMIP2A, EFCAB8, USH1G, MMP23A,
POU3F1, PRH2, PPFIA2, GBA3, SLC14A2, SLC52A1, THEMIS, FLG2, COMP, LOC100192426, VSTM2A, RPL23AP66, CYP4F60P, CCL4, SLC6A1, PTPRD-AS1, LOC157273, HS3ST4, COL11A1, CACNG5, KLHL33, LEFTY1, WFDC5, GATD3, CYP3A4,
SPDEF, ERN2, EEF1DP4, FOXD4L1, RTL4, PODNL1, HHIP, KRT1, CYP4F22, TYRP1, CRP, CDKN2A, LOC101927020, CLEC4F, TNFRSF10C, LY9, LCE1B, VWA5B1, SULT1C2, BTNL3, PRKAG3, NPY, FAM230I, LOC101927476, C1QTNF7,
ANGPTL7, KRT31, CSMD2, UBE2U, JCHAIN, SYNDIG1, ATP2C2, SHH, SOX30, XIRP1, CCL15, TRDN, FRMPD2, HSD17B13, BMP7, ZBBX, SPMIP3, MANSC4, ANXA13, PPDPFL, BMP3, CD1E, DNASE1L3, GMNC, NDUFB4P8,
SALL1, SERTM2, LGALS7B, HHIP-AS1, TEX26, LOC100996385, LOC105378231, KRT25, LINC00924, LCE1C, C3orf80, SLC30A10, GPR25, RN7SL219P, FAM3D, LDHC, LOC574538, KIF26B-AS1, LINC02043, TRIM10, CDH12, RPSAP11, ACTA1, ANKRD20A11P, VN1R110P,
CRISP2, LINC01563, IFNL2, NUTM1, XIRP2, ITGBL1, LINC00243, OTX1, GSDMA, DSG1, C1QL2, SLC25A52, LNCTAM34A, CSDC2, TRIM72, PSORS1C1, LOC100288570, FOSL2-AS1, LORICRIN, SLC6A19, GALNT5, CYP4A11, LINGO3, GPR78, KRT14,
KLHL40, SEMA3E, AKR7A3, GPR55, FAM225A, TCN1, MCF2, LCE2B, BCL11B, CES1P1, EDA2R, CKM, LOC283194, CPNE7, LCNL1, PIEZO2, GAS2L1P2, APOBEC3H, KLRC4, BCO1, C4orf50, TBX21, VSIG1, SIGLEC10, NUGGC,
AMPD1, INKA2-AS1, LEP, ACTN3, MIA, CLNK, CTNNA1-AS1, VSX1, MTND1P23, MDS2, COL24A1, CRISP3, UNC5B-AS1, SLC24A4, ESPN, LOC100507403, DLX4, CAPN8, RPL12P10, GATA5, F5, RPL31P63, SLC22A31, MAEL, PYY,
KPLCE, ACAN, DCD, ST6GALNAC1, LINC02212, RPH3A, NHERF4, WDR64, CALML5, TNNT1, UNC45B, CD207, MUC5B, SHC3, SCGB1D2, APOA4, LINC01762, GABRA5, DRP2, MYO1A, GDNF, RPLP0P11, RGS7BP, LOC100288001, LINC01593,
RTP5, SERPINA12, SHOX2, RCVRN, MAB21L4, LOC100420048, RGPD5, PTCHD4, RSPO1, SULT1C5P, RPL21P46, AHSG, SLAMF6, HSD17B6, SMCO3, NDUFV1-DT, GPR174, TYMSOS, CCL4L2, CYP3A43, LRRC9, SBK2, PEX6, CCL3L3, MSLN

Down-regulated or lower (250):
CNTN6, MTCO2P27, IAPP, UNC5D, PTP4A3, SLC24A5, HNRNPA3P15, GOLGA2P9, CLDN10-AS1, NPPC, LRRC18, FAM167A-AS1, KRT13, DPEP3, RPL21P20, RNU6-570P, LOC102723996, SNORA73A, CRB2, SLC6A14, HCG9, SNX2P1, RPL6P7, BRAFP1, ARHGEF38-IT1,
MEP1A, ITPRID1, RNU6-1189P, LINC00970, RNU6-387P, DDX4, PRL, CARS1-AS1, SNORA13, FAM99B, TEX11, NR5A1, NLRP2, DUX4L34, DEFB119, KRT4, PTH, FRG2C, LOC286178, LINC00639, LINC01645, SNORA74B, PPIAP30, TMEM225, COL6A6,
RIMS1, NXNL1, SPRR2A, CXCL8, C1orf105, ISM2, ADRB3, TAFA4, CNPY1, HTR1E, DCX, LINC01475, TMEM235, ACTBP14, LOC343052, APOBEC4, CDK6-AS1, RBBP8P2, LOC102724843, C11orf91, SFTPA2, NAP1L1P3, CXCL1, PGC, RN7SL4P,
PIK3C2G, KRT18P38, LINC00304, OR2T10, RPL21P23, SAA4, UCN2, GRAMD4P7, DOCK7-DT, ASB11, CPLX3, LINC02571, BNIP3P25, HSF2BP, TRIM80P, LOC102724701, RPS27AP2, POTEC, LINC01778, AP2B1P1, NCKAP5-AS2, LINC01060, LOC100128939, LOC100996442, CYP2U1-AS1,
U2AF1, CACNG2, LINC02749, DDC, LOC100509620, LINC00632, CFHR1, NR0B1, LINC01467, CCL26, PM20D1, SPTA1, LHCGR, RNASE3, LINC02015, VEGFD, LOC100421336, NFIA-AS2, RN7SL308P, CER1, RBM44, DEFA3, PRSS35, HUS1B, APOBEC3B,
SYT15, LOC101928535, GPC5-AS1, FCER2, TUBB7P, PEBP4, FBXW11P1, SCN1A, RUMY2, CRNN, LURAP1L-AS1, LRTM3, SNORA53, CCL2, KIAA1210, OR51E2, RNU2-33P, CXCL10, LOC643709, GH1, RNU6-652P, STAR, NALCN-AS1, LINC01267, CFAP107,
TNFSF18, LOC101928386, ART5, CXCL11, LINC00939, GSTCD-AS1, HSF5, LINC02802, VCAM1, FBN2, SEPTIN7P10, GPR166P, PNPLA3, RPL32P22, MGC12916, LINC00398, FCN2, SLC22A10, H1-4, LOC100421094, DEFA4, LOC100506422, SELENOV, LINC00989, ELF5,
TBC1D3F, ZSCAN5B, GNL2P1, UBD, ARHGAP40, HMSD, CLDN6, KCNE5, AMY2A, LOC728877, BRCC3P1, WNT2, CCNYL2, EHD4-AS1, LOC105370105, LOC105371814, ARK2C, LINC02249, SNORD96A, PI3, TXNDC2, SLC1A6, LINC02125, LGALS12, MTCO1P28,
MROH5, FBXW7-AS1, HS6ST2, PIP, MMD2, ISX, CYP11B1, ANKRD30B, AGTR2, KRT18P65, LOC101929124, SLC47A1P1, PGA5, FBP2, RNF148, LOC100506725, VTRNA1-3, TUBAL3, SNORD46, FTLP12, SLC17A2, RN7SL600P, LOC392266, LOC102724488, C8A,
TFPI2, RPL17P25, LIPF, PTX3, LOC101928371, RPA4, SLC26A7, POMC, TSPAN19, CXADRP3, KCNF1, LINC02475, NGB, LOC100653233, BSND, UGT2B11, EGOT, HERC2P5, ASAP1-IT2, SPIB, RN7SL431P, RNU1-47P, PLGLB2, CYMP, GRM5P1
